# pancreatic A cell development

Organism: Danio rerio
Source: Gene Ontology annotations
Aspect: biological process
Evidence codes: IMP mutant phenotype

The process whose specific outcome is the progression of a pancreatic A cell over time, from its formation to the mature structure. A pancreatic A cell is a cell in the pancreas that secretes glucagon.

Genes annotated directly (3):
- arxa (aristaless related homeobox a): acts upstream of or within, IMP PMID:23244389
- isl1a (ISL LIM homeobox 1a): acts upstream of or within, IMP PMID:23518338
- myt1b (myelin transcription factor 1b): acts upstream of or within, IMP PMID:28327131

Identifier: GO:0003322
Synonyms: pancreatic alpha cell development
Parent terms: is a epithelial cell development; part of pancreatic A cell differentiation
